Organism: Homo sapiens
Source: Enrichr library Jensen TISSUES (part 5 of 6)
Set type: genes or proteins expressed in a tissue or cell type
Resource: http://tissues.jensenlab.org/

Genes, continued:
SLC15A3, ELOVL6, KDM1B, AHNAK, C8orf33, ENC1, FRZB, DOK6, FAAP100, NOB1, TSFM, SLC5A12, GADL1, BTN3A1, TOGARAM1, CCL22, BCHE, TMPRSS4, DYSF, HSP90B1, HHLA1, GSPT1, ARMC5, PABPN1L, HEMGN,
CDH4, SLC7A6OS, GP2, COX7A2L, GNG2, PHF7, LOC81691, TMPRSS12, ACMSD, EVC2, ZNRF1, LSM5, CCDC70, IKZF3, RUFY3, ZNF530, USP43, ADD3, AMPD2, MTHFSD, NUDT3, CNNM3, PTPRCAP, KDM2A, TBC1D25,
USP17L13, SLC39A3, CHAMP1, IMMP1L, RHOF, MRPL45, ESPL1, NKIRAS1, URAD, EXOSC1, ETFA, KCNN2, SIT1, RGS9BP, SYT13, WTAP, PLA2G4C, PPP1R14D, RET, PABIR3, HAUS6, BTN2A1, TATDN1, NARF, COMMD4,
MYO7A, ZFP90, C4A, CLHC1, ACSM1, VSIG1, ACOT7, IL24, PCYT1A, CDK2AP2, LYPD1, ATRX, CLEC18B, CABIN1, AGO4, FSTL4, WSB2, MREG, RARRES2, SLC25A38, SFTPA1, CR1L, VWA5B2, CTIF, CEP70,
ZNF414, SGO1, SLC6A18, SRPRA, DBNDD1, DLX5, PPIL3, CHRDL2, ZYX, RPL15, SYT5, TAF1, TSC1, DSC2, LOC100653515, INPPL1, LONRF3, KIF20B, ASS1, HADH, RARA, CEP57, USP14, HAPLN3, RIPPLY3,
GALNT1, MAGEF1, IL20RA, PDS5B, ATG4D, ANKRD26, DTX1, TUBB6, PRDM5, PRSS55, RNF125, HSPA5, IQGAP3, LRFN4, ZNF611, CXCL9, GPHN, TMEM65, CD72, STOM, SLC25A21, OCA2, CREB3L3, KLHDC2, ZNF160,
DENND5B, R3HCC1L, POGK, SLC34A2, CALML3, HS6ST3, PFN2, USP6, PNPLA8, TRIM27, AGBL1, TRIP6, CYS1, C9J9V8, FCMR, DSTYK, RAD18, AKT3, CABLES1, TRAPPC3, UBE2L6, PDE8A, DEFB133, CD109, SLC25A24,
NUDT22, GATAD1, VKORC1L1, OSBP2, HLA-C, RASA4, C18ORF21, ISG20, CDK17, TBCE, SBK2, ACTL8, MUC6, SEMA4G, ATM, SNX20, KCTD14, PET117, DYNC2H1, EXD3, DUSP4, IARS1, ERCC8, RFESD, NEFM,
WRAP73, SRP9, TTC9B, BBS7, PIK3R4, C11orf68, ELOA3BP, C1QB, SSX2, CFAP144P1, NEDD4, TSPY8, SCAPER, FAM53B, RHBDD2, ATP5F1E, BRCA1, GRWD1, TEP1, OR10AD1, CASP16P, NLRP14, BRCC3, ZKSCAN2, TASL,
TIGAR, TMEM267, WDSUB1, PGBD3, KIF12, USP16, HDLBP, DNHD1, TFAP4, ENTREP1, POM121L7P, ABHD8, SPOCK1, AHCY, MYO3B, KIAA0513, CYLD, SLC4A10, PA2G4, LYPD3, ZCCHC2, RHPN2, RGS10, APOBEC3A, ATG4C,
ADAMTSL5, ETV6, SOWAHA, COG1, LRRC41, MGRN1, OIP5, FAM217B, IFIT3, FAM170A, BORCS5, MIGA2, YU007, EID2, PIGT, PLEKHA1, ENTHD1, CMPK2, DAZAP2, AKIRIN1, H3BQZ7, SKIC8, CORO1B, OCIAD1, EIF4ENIF1,
MRM2, APOL2, COMMD9, INTS6L, RND1, MYOZ3, PFDN5, SMAP2, SPANXC, CEACAM4, FBXL14, LYPLA2, ITGA4, CUTC, TXNDC15, TMEM176B, SPATA18, ISM1, OCRL, PHOSPHO2, GLB1, TMUB2, RHEBL1, TRAK1, LTBR,
SPINK2, SNUPN, PSMC4, CCNL2, PSMB1, PARP10, ATP5MC1, S100A13, GPR135, GYS1, USE1, TCEAL1, GFOD1, LDHA, RIPK4, RNPEPL1, ANKS3, GRID2IP, THRB, PRKD2, SLC7A6, TMEM214, VAMP4, FREM3, C1QTNF1,
RMC1, KBTBD2, TMEM238, CD34, RNF126, ADSS1, IREB2, CIMAP1A, PRKAR2A, TBC1D22A, SEC22A, VTCN1, ABHD5, EIF3G, IBTK, C1orf50, AUP1, LYRM9, EHMT1, C1QC, PCDHB13, DNAI3, HSD17B4, RPL36A, DYNLL1,
CACFD1, POTEB, SIRT4, APOBEC3D, OR1Q1, POLR2A, IRX2, HIF3A, EMC9, NUDT18, FFAR3, GOPC, ANO6, IL13RA1, AASDHPPT, TEFM, EPB41L4B, TRIM54, PIEZO1, ABRAXAS1, METTL2A, ATG101, SSU72, C10orf90, ZFX,
BARD1, EXD2, RPTOR, SGCE, TIAM1, FFAR2, SEC63, LY6G6D, CTNNBL1, ARK2C, PKP1, ATG5, RTCA, HMBOX1, PTGER3, SYT8, RGS7, MAN2A2, ARHGAP45, MT-ND4, LGALS4, SPATA21, PDP2, GLI2, SLC2A7,
SAPCD2, PPDPF, EPHA7, USF3, WIPF1, NIPA2, DEK, HTRA1, PPP1CC, TH, CLCN3, PDCD1, SDC1, CCNYL1, IGF2BP1, GYS2, ZP3, SP2, CDC123, PRKACB, BFSP1, C4BPA, SLC16A1, GTPBP8, LTB,
C18orf63, LRIT2, FZD8, CAMP, PPP1R10, PNO1, ANAPC10, CLUL1, ZNF230, RNF38, CARHSP1, CDK7, FCGRT, LAMTOR2, TMED10, XIAP, CCDC68, BID, TIRAP, DKFZP779J2370, AK5, MED12, TMEM35B, TNIP2, RFX7,
PCMTD2, MAN2C1, ARNT, KRTAP21-3, UBXN6, KLHL12, UQCC3, LOC100128264, UTP14C, DNAJC2, STK11, PRRG2, TTC39B, ACD, PIK3C2G, IZUMO3, WDR1, IGFBP7, GPR82, TOX, DRD5, ANP32B, TMEM170B, PRLR, NDUFS3,
SCAMP4, JOSD1, NET1, S100A10, BAHD1, MS4A5, RFC1, STK32A, RB1CC1, MMP16, FCF1, GNAL, A-575C2, ATP9B, REG3G, ZNF264, SCT, GLIPR1, MARS1, PIGS, LARP4, CD244, PHF21A, IBA57, RNF168,
FLT4, AGTRAP, FBXL15, SLC35A5, UBA7, TIMM9, ZNF155, ERCC6L2, OAS3, FTSJ1, ARHGAP26, ZNF57, PCK2, GPRASP1, BRAP, UPRT, TCHHL1, TNFSF13B, LYPD2, BMERB1, COG6, PMM1, MASTL, IGIP, ZMYM6,
NBEA, GBP2, AFF1, RTN4R, POGLUT3, TTC7B, ZC3H6, TNFRSF25, ZMYM5, HMGN4, SLC52A2, TRIM24, EIF2B4, BCKDHB, SIRT1, HDAC4, FOXM1, FNBP1L, NOL12, IQCN, LETM1, GOT2, EXO5, NRIP2, LRGUK,
MUSTN1, ANKS1A, CEP89, G5E9X9, RAB10, TPRN, VSIR, KCNJ15, HIPK3, SLC2A14, TPRX1, MID1IP1, FARS2, GABRA4, LOC388813, NCAM1, MTA1, H2AC19, SAMD3, UNC45B, TMEM139, EPDR1, OTULIN, ZMYND10, FGFBP2,
SERPINI1, OGFOD3, ABHD17B, HCFC1R1, ENOX2, BARX1, KIF3B, DNAJB11, B4GALT6, FUCA2, PCDHB16, TMC6, ABCF2, BMP2K, DNM1, HSD3B1, FBXL19, CNR1, BARHL2, TRNAU1AP, PAK4, AP5M1, STARD8, SREK1IP1, FKBP2,
PGPEP1, GABARAPL3, MARCKS, DDX19A, RGL1, SCAI, HDC, CENPBD1P, PSTPIP2, VAX1, KDM8, UBL4B, TBC1D14, FAM241A, HAUS7, ZNF790, SRP54, KCNT2, CCDC81, TRMT1, IDNK, GARIN6, NFYC, ZNF619, VSX2,
LGSN, SLC14A2, ALDH16A1, LMAN1, NPY4R, PCGF6, MED30, SPEF1, NR4A2, IL10RA, AREG, CFAP95, SMAD2, CCNP, PRRT3, KNSTRN, EBNA1BP2, TMEM138, THADA, SAP18, AMFR, SS18L1, SASH1, OGA, AMTN,
CLDN11, PYGO1, SOX21, MSI1, NEXN, ADCY1, OTOR, COMMD5, RGS14, EPHA2, MAN1C1, FAM120A, SCD, TFAP2B, HLF, HMCN2, ZNF707, HNRNPR, CRH, SGCB, RNF166, AMMECR1L, SLC22A24, CFAP119, ZDHHC23,
BEND6, FASTKD5, VWA8, PHLDA2, RARRES1, PRAG1, DCLRE1A, RBP2, SNAP91, ASXL2, IL6R, B9D1, OTOP3, FNDC1, MFAP3, GRK4, PLEKHG6, CIB1, NEK9, PCBP4, B5MC12, STAP2, IL15RA, IRS1, DOLPP1,
IQCE, MARK4, ATXN7L2, SKA1, DNAJB8, SMAD4, VWA3B, MRPS6, QNG1, CD86, PSMB7, CKMT1B, HPCAL1, LGALS1, EPHX1, DENND10, AVPI1, KICS2, PLEKHD1, TADA3, SLC39A6, RAD54L2, SPMAP1, SET, RAB11FIP5,
KIF5A, TSPAN33, ITM2C, TMEM225, CSNK1A1, GARIN5A, AQP1, Q9HAZ8, IPMK, NCK1, MGAT4C, CD274, SLC9A3, RUBCN, DEGS2, HGSNAT, LAMB2, FGGY, PDS5A, UQCRQ, GULP1, ZCCHC8, MMEL1, OR1S2, DUSP23,
LRRC27, NKX6-3, POLR2E, MAP3K15, ZNF136, IFIT5, LINC01588, ZSCAN5C, EIF4E, RAB9A, TPST1, SNAP29, TOMM7, NSMCE3, FHIP1B, ABHD10, PLAAT4, DENND1B, CDO1, CIDEC, RBM25, ZNF470, PARD6B, ACTBL2, BAIAP2L2,
CAB39L, BCL2L10, ARSL, ABL2, GPX7, FAH, YPEL4, CCDC89, PLEKHF1, CBX2, LMNTD1, GIMAP2, TTC14, ZNF461, ABCA7, CRYBB3, ERMARD, HEPACAM, RPIA, AKAP12, DOLK, C3, LINC01558, IL27, RASGEF1C,
ABHD14B, TULP2, CNOT6, ILDR2, NOXO1, VENTX, COPS2, FZD4, RPL10L, TMEM121B, SUOX, LRTM3, PLD6, ZCCHC3, TMTC1, NEUROD1, GIP, MAP3K7CL, PPARD, PLS1, SOCS5, ATE1, ARMH4, UAP1, GUCY1B1,
IGBP1, RAB28, CBR1, SAFB2, GRM1, HERC2, DACT1, DPYSL3, NSUN3, PNP, AMBRA1, TUBB2B, NSFL1C, KDM4C, FBXO21, ECM2, SAMD5, CXCL11, CT45A2, PDE5A, TM7SF3, RBSN, GOLT1A, BRD4, SCFD1,
VPS72, IL12RB2, CABCOCO1, CMTM7, FBLN7, RRP1B, POLE4, PHETA1, RIC1, CEACAM5, ZNF561, PILRB, CYB5D2, B1AKH7, SLC24A2, PATJ, MTFR1, DYNC1LI1, HIVEP1, INSM1, PLA2G2D, LYRM4, SLBP, LYPD6B, COQ2,
ADGRE2, DAP3, SH3BP4, ALDH1A2, NOMO1, CHMP6, IGSF21, KLC3, MED9, LCLAT1, KRT86, PRKCB, P2RY8, CSRNP3, MPV17L2, SBF2, SCP2D1, UNC13A, ASPSCR1, SAMD15, FANCI, RPS27, CREB5, SLC25A18, KLHL11,
SAR1B, SEC61A2, ITPRID2, CD82, AOC1, ZNF527, LY6K, PTGES3, SALL4, TPRG1, CARD8, PDE1A, GASK1A, CCDC191, CARNMT1, CNPPD1, AGL, KRT74, TGM5, TMEM106A, DYRK1A, HUS1, NGFR, TRIB2, HSF1,
MAPRE2, MCRS1, ZER1, EXOC1, CCDC32, FCN3, CACNB4, NLRP9, ALKBH4, STT3A, ATF6, TMEM132C, LSM12, PRELID1, METTL17, DCAF1, EIF5A2, TRA2B, RAB3IP, CCDC148, TRNT1, FADD, HAUS2, SRSF2, P2RX5,
ACP5, KDM2B, UNC50, COMMD7, CCDC170, IFTAP, RNASEH2B, GGT7, EMID1, GPR173, LRP5L, REPS1, AKT2, LDLRAD3, OR52I2, ZNF436, VPS45, SNX10, GABPB1, HNRNPA3, C5orf24, PRDM8, PRR13, MAP4K2, PAXIP1,
RHOD, FGF1, PUF60, ABR, IL10RB, STPG3, SKP2, P2RY12, JAM2, B4DH84, ATP11AUN, SEC11C, SLC22A16, TGIF2, PRAC1, TOP3A, PNMA2, PGLS, RPL37, THAP4, FASTKD2, CMTM6, CARD9, RIN1, RBBP5,
PPP5D1P, CRB3, MYMK, CCDC182, MED15, TBC1D9B, DTD2, CALN1, GALNTL5, STN1, PBX4, LIX1L, HSP90AB1, LEP, PAQR9, DMRTA2, CDC25B, PAH, ATP6V1C1, RBM22, SUGT1, WASF2, MSX2, UCP1, CETN3,
E2F2, ZSCAN29, SLC7A14, GHR, ATN1, ZNF830, SEC13, H3-4, CSRNP2, CD1B, ITLN1, COPS3, MZT2A, RHOT2, WWOX, RAB25, MRPL49, GNG7, ZNF132, MAML1, MAP2K5, TPM1, TFB1M, PAAF1, KCTD13,
SERPINB3, PMCH, GNL2, FAM169BP, STMN3, CNOT7, DSG1, SNX15, DHCR24, CTSA, DHX35, TM2D1, GLT8D1, PLSCR3, KIF20A, CYP2C9, SLC30A4, STK38, IFT172, SERPINA1, BEST2, RAB33A, FBXW2, PKN3, GCOM1,
RUVBL1, N4BP3, UCHL5, SRRT, KRT76, CORO2A, ZNRD2, LYVE1, DAAM2, ARF1, SLC22A25, ZBED11, DLX4, TSR1, RWDD2B, TASP1, SRSF9, WNT5A, ZNF518B, PAK6, ACVR1B, CERKL, SOCS7, HERC5, LMOD1,
TCTN2, USP9X, LDAH, WDR27, LSM14B, PSMB10, MTBP, ADIPOR2, WDR74, DHX57, CLEC4A, PPP6R2, OXLD1, BCL2L15, HS1BP3, ZNF823, ZNF74, KCTD17, YBX1, GARIN1B, RAPGEF3, ZNF689, DTWD2, FAN1, ARHGEF38,
HIGD1A, CAPN8, PDPN, TAF7L, ANKFN1, MDFIC, HEXIM2, GPX2, F2RL3, PNPO, NDUFA3, TET2, TYW2, DPPA4, EIF5B, COA4, SDF2, RNF10, DEFB125, C22orf15, RBFA, POLM, ADI1, KLF16, AHSA2P,
MEP1A, BMP6, PRSS1, ZNF14, ECRG4, WRNIP1, ADGRL3, SCARF2, TET3, CD200, EEF1B2, IL7, ENTREP2, PCGF1, S1PR4, NOP16, MSR1, RCC2, IMMT, PPP1R35, CPM, LMTK2, MTRF1L, ARHGAP22, TJP3,
TBL1XR1, PPP1R42, KMT5B, PGRMC2, ZNF211, C6orf58, ATG9A, SLC36A2, COQ9, GCH1, DHX32, HOXC13, SIX1, HIPK1, NDUFAF5, PLVAP, FBXW7, POM121, ARMC1, ATP8A1, S100Z, AUTS2, ACAA1, CSF3R, RPP40,
Q5XPU7, FAM171B, PARVG, ADAMTSL1, MTMR7, IFITM5, PRRX1, EGR2, HSD3B2, DNER, HSPB8, GNG5, CNOT3, IPO11, KDELR1, DCST1, ZXDB, ALYREF, ZNF576, RPS14, OR6P1, SND1, GEMIN5, OR2W3, WASF1,
TARDBP, GPS2, PUS10, P2RX7, BIVM, SIGLECL1, CDC34, AF131215, RAD51AP2, TRIM28, RNASE9, ITSN2, HNRNPUL1, ADSS2, NOSTRIN, GDF11, ARHGAP19, ANGPTL3, PHACTR3, UBE2B, FCGBP, MIMS2, LGI3, AQP11, TTF2,
JPH1, ATP5PD, GALT, ENG, MRPL11, DLL4, SPINK7, NSMF, MYBL1, ANTKMT, CLCA4, ANKRD28, TIGD3, PCBD1, CTDSP2, HCFC2, TRPC6, IKZF2, CDK20, CRTC1, Q5VXX5, GNS, IFT74, PRCD, SGK1,
CALHM1, RAD51B, MAP3K12, BLOC1S6, PTP4A3, CCDC82, ANAPC1, DSPP, CAMK2N2, MEAK7, ZNF184, MYL12A, TGS1, MAP2K7, MYO15A, MS4A2, GCSH, CSRP2, DTX4, CTSG, CLIC3, TLCD3B, CAPS, SP140, CPXM2,
PPM1L, COCH, OR52D1, CD79B, DERL2, ADPRM, DNMT3A, MED6, NLRP10, ZNF711, HGD, ASPM, NDUFB8, MRGPRD, SKIL, UBXN11, GASK1B, EPM2A, NAA10, CLTA, HNRNPD, ZNF77, LRRFIP2, KCNF1, ZNF75D,
SPINK4, TMEM69, CES5A, EIF6, LLGL2, RPL23, AFTPH, EPHA8, PGGT1B, UBE2S, CTRB2, CCT6A, SLC17A4, SLC2A13, NEURL1, NPHP4, MOB3A, SPACA4, ENDOV, FBN1, DET1, RAD50, IQCJ, SUDS3, MIPEP,
HAS3, ABCG5, GGT2P, PRPF19, NBPF4, BIRC7, TRAPPC11, HMGXB3, NSL1, ZNF614, ZNF513, USH1G, IFNA10, ADA2, SNRNP70, LRRC3, NDRG2, FUT3, ATP2C2, ITGB3BP, FRMD3, ACSM6, RBFOX2, E7EMW9, ARHGEF39,
DTNA, RBM28, NEDD1, CALM1, TMC8, APOL3, USP17L18, SNX12, MZB1, NUBP2, GPR146, NUDT1, MRFAP1L1, ZDHHC21, KIF7, TBC1D3B, ZNF704, ASAH2, TRPM7, LMTK1, PPM1E, SRSF11, BTAF1, GPHRB, SNX4,
CLK4, ZNF235, TRIP12, ZNF747, RAB30, SRA1, TRMU, PHGR1, H2AP, NHERF2, CSMD1, ZNF219, PDXK, SLC18A2, RFX5, TBC1D21, IRF4, DOCK6, MAP4K4, SMC1A, ANO9, DSN1, TNFRSF13C, MYC, NFYB,
CENPM, CDCA4, DECR2, PIK3AP1, MLIP, COX6B1, TNS2, BICRA, AKNAD1, TMEM168, EDRF1, RSRC1, ZFP14, ADGRE3, GSKIP, CACNA1A, SEC14L2, KLHL3, KLK10, ZBTB7B, GTF3C2, SLC25A28, CDV3, ASB8, OR51G1,
SEPTIN8, MTO1, TP53I11, SLC25A29, AP3S1, BCAR3, EVL, PFDN6, ACSBG1, PDGFRL, TTC12, SERP2, ZNF251, TAS2R5, DYDC2, PER3, HEPHL1, ITGB7, SFTPA2, RNF138, SLC4A8, PARPBP, STEEP1, SCP2D1-AS1, ING4,
PKHD1, TBCD, GPC5, USP8, ALOXE3, TNPO1, TRIML2, HOXA7, PPARGC1A, UBQLN2, NUP214, MLF2, GATA6, INPP5K, GRAMD1B, DCAF17, KCNB1, MCHR1, IGF2BP3, COQ4, KLRD1, SPDYE2, FLOT2, MED13L, REG1A,
NUDT8, VAT1, NPM3, ILF2, MFNG, RNF180, KLHDC8B, MRPL18, MYH10, OR2V1, MSRB2, RSPO1, RERGL, SEC22C, DNAL4, TMEM87B, SCRT1, TOP1MT, GPR108, CST6, AKR1A1, RBM45, LATS2, BRIX1, TTLL2,
DDX3Y, PPM1B, MYO5A, CCDC146, CAMK1, GET4, YY2, TMEM130, NEMP2, PSD4, TEKT2, PGM2, SPATA7, PPM1M, FLVCR2, HORMAD1, DYRK4, TTC23L, APOLD1, TRIM13, NGRN, KLHL35, RPS7, PPARG, PRRG4,
PPFIBP1, CCDC85A, PCNX1, TMEM126A, BPIFB1, EMC4, C19orf12, PDZRN4, DRAM2, JAML, LRRK1, SAA1, WARS2, TMEM255B, MIER1, PLXDC2, TMEM200A, ZNF846, TSPYL2, ART5, CCDC30, FAM222B, TMEM50B, SULT1C2, DTX3,
RBBP7, TBX3, SLC28A1, MROH9, POFUT1, MBD5, LMAN1L, RBBP6, IGDCC3, SPINT2, MTMR12, WBP2NL, C10orf71, NSDHL, METTL24, CD37, ZNF273, NEUROG3, TUBA3E, DPYSL4, ARID5B, DTNBP1, QDPR, SLC6A8, TM6SF2,
RNF17, TFR2, IFI27, BCL3, TSPAN1, EDA2R, BEX2, ARHGEF12, EHD1, DMD, CARD16, CYBB, SMAP1, LARGE1, TTLL8, FAT4, TOMM70, DUSP26, ZNF516, TNFAIP8, PTBP2, CDKN2D, IPPK, ZNF816, PCED1A,
ABCB7, GP6, ACSS1, LZTFL1, TPH2, DNAH10, SKI, TRIM59, ZBTB40, C1GALT1C1, GCLC, NDUFAF1, RNASE7, ADM, PGC, LINC02875, TSEN2, ALKAL1, TMIGD2, SNAPC1, SLC25A13, BAG5, PHF24, NUDT19, PPP2R3C,
VEGFC, SH3PXD2B, LIG1, ITIH5, CTNND1, CCNB3, PRADC1, MVB12A, CAMKMT, CYSRT1, ZNF622, LAMA4, PLAA, ERV3-1, C7orf57, SMNDC1, PHAF1, CCT8L2, PHLDB2, BCS1L, VSIG2, PDILT, RPL9, ZNF224, ZNF286A,
RFC3, RPRD2, RBMXL2, MAP3K20, NHERF4, TMED6, ZNF519, SFMBT1, ARFGAP1, SLC39A9, OSBPL5, PCSK6, HPGD, ZC3H12D, FCN1, EIF5, LINC01620, SLC51B, CNGA2, MAK, MALL, USP1, CNR2, TXNRD2, FAM13B,
PRKAB1, DOCK8, DES, FRAT2, E7EP86, VPS13C, GNPDA2, RAB11B, PRR16, TENT5C, SNAPC3, CADM2, TUBG1, NEK4, TENM1, RPS16, ZNF66, SCO2, ZNF703, ZFC3H1, C3orf62, CSGALNACT2, DLL3, LHFPL7, SHFL,
ANKRD24, KCTD20, ZNF281, CDK2AP1, YT011, PPHLN1, ZFYVE16, ATXN1, MRNIP, TSHR, LINC01555, NELFA, OR56B4, SPINK1, LYG2, PRR15, OAT, CDH2, RASL10B, PPP1R13L, EDEM1, PCDHB1, CASQ1, ABRA, FARSB,
AHSP, TRAM1, GARIN2, GIN1, ZBTB6, ARID3A, PTCHD4, FAM107B, MATR3, GMPR2, UGDH, MAGI1, MT1A, YJU2B, SLC51A, ZNF763, CTPS1, A4D251, NMBR, ELAVL1, JARID2, ATP6V0D2, OR10R2, ANAPC4, CCDC88B,
SETD3, OR51T1, SNX17, TIFA, PPP2R2A, CD99, SRMS, DPF1, IRX5, LOC100996485, CD163L1, HNF1B, TMEM120B, B4GALNT3, ZNF354A, DDAH1, RPS6KA2, DOK7, DDX60, ZNF319, TRPV2, ZSWIM4, ZNF782, IFIT2, CLVS1,
ARHGAP6, ARHGDIG, POTEF, TBATA, TUBGCP4, CCAR1, URB2, ASB7, DCPH1, CTSF, IFT88, PLXND1, POU6F1, ZNF628, ZMIZ1, SLC25A16, ACADL, GNAI3, UTP20, ZHX3, THNSL2, ZNF814, IL36RN, CFAP410, FBXW10B,
ZNF91, CANX, KLF8, ADAM17, ZDHHC7, PDCD5, NKAIN1, GP9, IFNA5, HTR1D, PHRF1, APOOL, PPOX, TTI1, OXSM, NFAT5, SMARCA5, SIPA1, TDRD12, THY1, STAG2, FMC1, ATP2B3, NEK1, CIC,
ACTN4, SEC31B, PPIB, TAS2R42, PRKCE, RAB6B, RHCG, TRAPPC4, PITHD1, LRCH3, ARAP3, RAI2, STXBP1, SLC2A9, HLTF, MMP14, MARCHF1, PTTG1, SAMD13, DCN, DBX1, LMBR1L, DBX2, MSS51, NRSN2,
QTRT1, SPAG6, ZNF343, PSG8, MICOS13, RSRP1, DDX43, ADAR, SCGN, MCFD2, FOXD4L5, HSF4, UBR7, HEATR3, BCAM, VIT, PDGFRB, DMRTA1, G3BP1, GAGE12H, KIF1C, PDCD11, IL18, VPS51, ZMIZ2,
BARHL1, BLOC1S3, DHX38, CYB5R5, RPAIN, CCDC6, USP5, YDJC, ARX, ZBTB25, C1orf116, RBM15, ZNG1B, CFAP221, CLDN10, TRPV6, ZNF529, PXT1, NELFCD, MUC3A, NEK5, FOXC2, SPOCK2, EEPD1, TARS1,
PINK1, AURKA, CNNM4, TIPRL, RPAP2, NIFK, ABHD6, RNF25, CDKN2B, IGFBP2, TPRA1, NLRP8, GAPDH, C8orf48, CEBPD, PRKX, ST7, NPRL3, NPY2R, SNU13, SLC25A14, UBE2E2, NPC1L1, NTN4, ZC3H18,
FBXO8, SUSD2, DMAC2, SLC35D2, GPR21, STX6, PACRGL, FAM171A1, SNX25, DENND1A, RHOG, TAF8, GLRX3, SLC5A3, GRP, ZSCAN20, CST9, COLGALT2, PAFAH1B2, HDAC9, INSRR, METTL21C, GPA33, TANGO6, RIOK1,
JAKMIP2, CAPRIN2, FOXN4, ZZZ3, WASH6P, SERPINB5, KIAA1191, HTR1B, MUC21, COXFA4L2, C1orf141, SLC8A3, ZBTB34, YIF1A, TAF1C, TJP1, RFX2, SPATC1, MMD, SRP19, RNF186, ZSCAN12, ZNF254, CNTF, TCEANC,
CADPS2, POM121L2, C5orf15, FBL, FOXS1, ACAD9, NLK, ABCC5, NKX3-2, ZNF571, PCDH17, SOAT2, MYEF2, RABGAP1, TTC28, PSMB6, WIF1, ANKRD13C-DT, BTNL9, H2BC13, GPS1, PARP12, TMEM25, CSNK1G2, TMEM244,
FAM32A, RAB11FIP4, KCNMB3, TNFSF14, PSEN2, PSIP1, CAPN6, SLF1, FBXL7, POLR2D, FOXA1, TTC23, RAMP3, MBNL2, APOBEC4, NUTM1, PTP4A1, NCOA5, BPGM, GUCA2B, ACTL7B, A2M, DNAJC19, CARTPT, MMP7,
CLK3, EPCIP, C14orf119, RPL8, GFPT2, GGNBP1, ST6GALNAC2, ERF, C6orf136, OR4B1, UNC5B, SACK1F, CD163, UCP2, VPS37D, NAGA, F8A2, MTMR4, MR1, KTI12, ZSCAN2, KLHDC4, YIPF3, EGR3, SERPINA10,
ZNF512B, DXO, FOLR2, TMEM179B, MSTO1, ZMYM4, TIMM8B, FH, CLDN9, LUZP1, CAMLG, NEBL, WNT8A, DROSHA, CLRN1, KBTBD13, HOXB1, LRATD1, SOCS3, CD3G, TNFRSF13B, DBNL, ZCCHC10, TNFRSF1B, RSPRY1,
UBA3, RAB4A, KLC2, GSTM5, CPNE3, PIGM, EMILIN1, TACC2, CARNS1, TDRP, CKLF, SRP72, LRRC46, STAP1, DMTF1, GABARAP, YKT6, GPD2, JCHAIN, CDC14A, VCAN, RUNX1, ADAT2, KRTAP22-2, CHERP,
SNX2, RIBC1, TRAF3IP3, NPTN, TNFSF9, C1orf87, MPLKIP, H3C1, EI24, JUND, MGC39584, TMX2, SLC4A9, PNPLA2, CCDC140, TPK1, GMDS, ZFAND2A, CDK10, FCRLB, ENSA, GABRQ, RTL9, ERICH4, NPAT,
LRIF1, TMEM78, ZGLP1, TPBG, NELL2, EIF5A, MKS1, ADGRE5, NDP, DEFB121, SFRP2, KHDRBS2, NOL8, NUDT14, CPT1C, CALHM6, ITFG1, FKTN, FAM153A, TRIM2, ABCA8, SFT2D2, METTL1, RP2, LMAN2,
SLC66A3, ZBTB8A, SDS, PWWP2B, ZNF684, NYAP2, TFE3, ADGRA2, USP17L15, IL17D, TLR2, COQ8A, IFI27L2, FAM177B, AP1M2, MYL6, PCNX3, SFTPB, DYNLRB1, MMP19, TAF2, ST7-OT4, SLC15A1, TROAP, NOP9,
INHBA, ADAMTS14, KM-PA-2, ARHGAP27, OR10D3, IFNA6, PRM3, MT1G, IKZF5, ABCA12, NFKBIZ, TICAM2, FRMD8, LPIN3, MUTYH, CSNK2A1, SOFU1, CLNK, RPS9, EIF4G2, WDR6, SYNRG, LINC01600, IVNS1ABP, DUSP3,
MMGT1, LAMC1, SLC25A36, FAM220A, C8orf34, UBA5, SMAD5, ILDR1, RPS13, SELENOH, B3GNT5, ICOSLG, MSX1, C2orf72, VWA3A, SMIM14, SMARCE1, AMN, CFAP107, F8WER4, DMKN, ADAM29, CHMP4A, CLDN5, THAP12,
TM9SF2, TNFAIP6, PPIP5K1, ERICH5, CYP21A2, PALS2, TNFRSF14, KDM1A, STON2, NDUFA9, ZNF682, CDH9, KLHDC7A, CD36, KCTD7, DLK2, NDRG3, MICALL1, COL5A3, CCDC47, ADAMTSL4, PPP1R7, KIAA1671, MEPCE, CARMIL2,
NT5M, STXBP3, MON2, APBB2, ADCYAP1R1, CEP83, MANEA, UNC13B, PRMT2IP, SLC16A5, SPON2, TLN2, TMEM41A, CLPTM1L, SELENOF, TSPAN5, PCNX4, FLAD1, ZNF827, BGN, EBP, MFAP3L, ADAD2, COLEC12, ADAMTS13,
PRR29, CHIC2, HMGCR, NRARP, STARD13, TMEM256, ANGPTL1, B3GALT5, M6PR, MKNK1, CMBL, MYCT1, CHMP7, PGK2, TAF1D, CHRNA5, PRRC2A, ANKAR, RHOT1, MRTO4, IFI27L1, CHST14, ZNF608, FCHSD1, THOC6,
IRAK3, PTPN12, LENG9, CEP128, ANKRD22, EIF3CL, NFKB1, IRAK1BP1, WBP1, HSPBP1, SLC29A1, BLOC1S4, ARL14EP, HDAC10, MADCAM1, TRAPPC2L, P4HA3, TMEM109, PABIR1, MED7, RACGAP1, PGPEP1L, TP53I13, VAMP2, P2RY1,
LARGE2, ABRACL, TNNI2, RPS3, PTK6, OR10Z1, SFT2D1, SQOR, DYNC2LI1, HFE, GLYATL1, SLC66A1, PCDHB12, HOXB9, ZNF227, GPR139, GLUL, IER3, NAA40, EPC2, MT3, TEX35, PAIP1, FLYWCH2, MTRES1,
CLCNKA, BHLHE40, GHSR, MSI2, AL137798, ZBTB18, KPTN, FKRP, CLP1, TSTD1, TUBGCP6, CCDC167, STAB1, SYT6, GMPS, KCNRG, RAB33B, PIP4P2, RNF152, ATXN10, PSME4, ZNF669, LMOD3, ACTR1A, NGDN,
TSPAN15, CHD4, PXN, ZDHHC1, PTPN4, H3-5, DAP, IL1R1, NISCH, FAM24B, CDH26, RALBP1, PIGL, CFAP206, ACSL5, GPBAR1, KBTBD11, TRAFD1, VTA1, C9JKK2, FAM153CP, ZNF721, CEP350, ZNF175, ASRGL1,
USPL1, LYZ, SLAMF6, VAMP1, FAM177A1, GARIN4, CENPA, CCDC93, ZNF165, PRAMEF12, XPNPEP3, SNIP1, KITLG, CCM2, CYP4B1, TBC1D30, TRMT10B, UBE2U, DDX19B, CACNB2, VWF, FBXL4, TEAD1, PTGES, MYOM2,
DNAJA4, GNA14, ERP29, WDR49, SYT4, CASP4, HES4, RALGPS2, CDC26, ZNF844, CDH1, GSN, GNG12, LPCAT1, CAPZA1, TSLIG3B, ZFP1, MAPK1IP1L, SLC7A5, TMEM161B, ORMDL2, LOC100288966, ACACB, GRPR, SEC16A,
DUSP2, TAB3, ITGA3, RASA2, ZBED5, TBCK, ABAT, UBE2N, POTEI, IKBKB, PLEKHO1, MRPS33, HSD17B11, DENND6B, NUDCD1, MAD2L1, ACAA2, CCR4, CDH7, ZNF706, RXYLT1, IRAG2, MGST3, HAUS4, FLG2,
ANXA2, NPFFR2, SPATA31F1, PFN1, KLF2, AQP4, TIPIN, MZT2B, NBAS, LPA, SNX19, CLEC18A, S100A11, GPR62, C5orf34, POP4, FAM9B, CGGBP1, FOSL2, SMC5, HCN3, Q96NP5, UPK3B, DNASE1L2, WASHC3,
GRAPL, C5orf46, OTUB2, HDHD2, INE1, ARPC5, CABS1, MEF2D, CSTB, BMPR1A, RPS4Y1, EVC, SLC44A1, STK33, RBCK1, H1-1, HDX, ZFPM1, IRX2-DT, CNRIP1, HPN, TMEM273, CD40LG, CCDC63, VPS26A,
KCTD3, KCTD16, OMA1, GPATCH4, FZD10, CLPSL2, RELL1, HK2, FHIT, TMEM26, RNF145, FBXL17, ORC4, CD180, SMTNL1, SERPINA5, NSF, SLC34A1, HRG, PEX5, TMEM51, ALDH3A2, CFAP20, TXNIP, TRIM60,
ZNF655, NOL4, PRELID3B, SLC26A2, KYNU, TUT1, MTX2, MEX3B, SOX11, SETD6, ITGB2, AKIP1, STK26, YP010, AP2A2, ARIH2, AMIGO3, ASPA, ERG, CARS1, SCGB2A1, MRPL27, RAD17, PSMD7, ARHGEF16,
ACOT1, LRRC37A, COX19, ZNF665, ALDOC, C1S, TXLNG, TRMT2A, BSPRY, STXBP4, CSNK1G1, CEP135, SLC17A9, ZNF511, MAFK, INF2, FANCG, YAE1, DACT2, SLCO2B1, PLAGL1, BPIFB3, NOP14, GEN1, ZSCAN16,
TMEM116, PARP3, CLIP3, ZNF329, UQCRC1, PIWIL1, FCHO1, DMP1, SH3GLB2, TRIM25, CYFIP1, INO80B, KLHL6, SLC25A32, NECAP1, RDM1, AIF1L, MED8, RBMS2, CES4A, RSBN1, VILL, PPP1R21, MICU1, ANTXR1,
EIF2S3, ANKRD13B, ADAMTS1, KCNN4, OTC, TM2D3, SKP1, A4D104, RFWD3, SYNPO2L, PNLDC1, SLC2A8, ADGRG1, TMEM100, DHX37, JSRP1, TCN1, VMA12, ULK4, SLC17A6, SAP130, ZBTB26, NIBAN3, LHFPL6, IFFO1,
DEPDC5, TNFRSF10C, ASAH2B, RAB14, CATSPERB, ESPN, EXOSC9, DLEU1, ARFIP1, CFAP91, FNDC3B, LIMD2, ZNF438, NRP1, DHRS7, B8ZZ52, TSGA10, CIAPIN1, FSCN1, GPM6A, HOMEZ, ABCA9, METTL22, CEPT1, PSMG1

Gene set: Stomach
